# chemical compound accumulation: decreased (mannan)

Organism: Candida albicans SC5314
Source: Candida Genome Database phenotype annotations

Genes whose perturbation gives this phenotype (11):
- CHS2 (chitin synthase I): null, homozygous diploid, classical genetics, decreased cell wall mannan PMID:14516767
- CWH41 (Cwh41p): null, homozygous diploid, classical genetics, decreased cell wall mannan PMID:17933909
- GPI7 (mannose-ethanolamine phosphotransferase): null, homozygous diploid, classical genetics, decreased cell wall mannan PMID:12101300
- MNN2 (Mnn2p): null, homozygous diploid, classical genetics PMID:23633946
- MNN21 (alpha-1,2-mannosyltransferase MNN2): null, homozygous diploid, classical genetics PMID:23633946
- MNN22 (Mnn22p): null, homozygous diploid, classical genetics PMID:23633946
- MNN23 (Mnn23p): null, homozygous diploid, classical genetics, slight decrease in extracted cell wall mannan content PMID:23633946
- MNN24 (Mnn24p): null, homozygous diploid, classical genetics PMID:23633946
- MNN26 (Mnn26p): null, homozygous diploid, classical genetics PMID:23633946
- MNS1 (mannosyl-oligosaccharide 1,2-alpha-mannosidase): null, homozygous diploid, classical genetics, decreased cell wall mannan PMID:17933909
- ROT2 (glucan 1,3-alpha-glucosidase ROT2): null, homozygous diploid, classical genetics, decreased cell wall mannan PMID:17933909

Parent terms: is a chemical compound accumulation: decreased
